CEREBRAL-CEREBELLAR-COLOBOMA SYNDROME, X-LINKED
Homo sapiens, Rat Genome Database disease ontology annotations

Identifier: DOID:9005923
Synonyms: X-LINKED CEREBRAL-CEREBELLAR-COLOBOMA SYNDROME
Parent terms: is a X-linked monogenic disease; is a coloboma
Evidence codes: IAGP association of genotype and phenotype

Genes annotated directly (1):
- WDR45 (WD repeat domain 45): IAGP from ClinVar PMID:23176820
